nuclear stress granule
Rattus norvegicus, Gene Ontology annotations

A dense aggregation in the nucleus composed of proteins and RNAs that appear when the cell is under stress.

Identifier: GO:0097165
Parent terms: is a nuclear ribonucleoprotein granule
Aspect: cellular component
Evidence codes: IEA electronic annotation; ISO sequence orthology; ISS sequence or structural similarity

Genes annotated directly (8):
- Tia1 (TIA1 cytotoxic granule-associated RNA binding protein): located in, IEA; ISO
- Eif4a1 (eukaryotic translation initiation factor 4A1): located in, ISO
- Pkp1 (plakophilin 1): located in, IEA; ISO
- Hsf1 (heat shock transcription factor 1): located in, ISO
- Rbfox1 (RNA binding fox-1 homolog 1): is active in, IEA; ISO
- Sumo1 (small ubiquitin-like modifier 1): located in, ISS; ISO
- Dhx9 (DExH-box helicase 9): located in, IEA; ISO
- Sympk (symplekin scaffold protein): located in, ISO
